Organism: Caenorhabditis elegans
Source: Alliance of Genome Resources curated wild-type expression

Genes expressed here (2):
- egl-18 (Putative transcription factor egl-18): (Nematoda Life Stage, in situ reporter) PMID:11532911
- elt-6 (Transcription factor elt-6): (Nematoda Life Stage, in situ reporter) PMID:11532911

Structure: ABalaaaalpa
embryonic cell
Identifier: WBbt:0006368
Parent terms: is a apoptotic cell; is a embryonic cell
